Organism: Mus musculus
Source: Alliance of Genome Resources curated wild-type expression
Aspect: anatomical structure

Genes expressed here (47):
- Amfr (autocrine motility factor receptor): (TS28, RNA in situ) PMID:19539053
- Bbs7 (Bardet-Biedl syndrome 7): (TS28, RNA in situ) PMID:19539053
- Bcas2 (BCAS2 pre-mRNA processing factor): (TS28, immunohistochemistry) PMID:41680151
- Chtf18 (CTF18, chromosome transmission fidelity factor 18): (TS28, immunohistochemistry) PMID:18250106
- Ddx4 (DEAD box helicase 4): (TS28, immunohistochemistry) PMID:28818995
- Elavl2 (ELAV like RNA binding protein 2): (TS28, RNA in situ) PMID:19539053
- Figla (folliculogenesis specific basic helix-loop-helix): (TS28, RNA in situ) PMID:11731253
- Folr1 (folate receptor alpha): (TS28, immunohistochemistry) PMID:29034232
- Gtsf1 (gametocyte specific factor 1): (TS28, RNA in situ) PMID:17919994
- Hnrnpm (heterogeneous nuclear ribonucleoprotein M): (TS28, immunohistochemistry) PMID:41680151
- Hoxd1 (homeobox D1): (TS28, RNA in situ) PMID:11731253
- Kdr (kinase insert domain protein receptor): (TS28, knock-in reporter) PMID:20848132
- Lamb1 (laminin B1): (TS28, RNA in situ)
- Ldhc (lactate dehydrogenase C): (TS28, immunohistochemistry) PMID:16582413
- Lhx8 (LIM homeobox protein 8): (TS28, immunohistochemistry) PMID:21079677
- Lrrc17 (leucine rich repeat containing 17): (TS28, RNA in situ) PMID:19539053
- Ly6k (lymphocyte antigen 6 family member K): (TS28, immunohistochemistry) PMID:20920470
- Marf1 (meiosis regulator and mRNA stability 1): (TS28, western) PMID:23090997; (TS28, RT-PCR) PMID:23090997
- Ncoa2 (nuclear receptor coactivator 2): (TS28, RNA in situ) PMID:19539053
- Nlrp14 (NLR family, pyrin domain containing 14): (TS28, immunohistochemistry) PMID:15590904; (TS28, RNA in situ) PMID:15590904
- Nlrp4c (NLR family, pyrin domain containing 4C): (TS28, RNA in situ) PMID:15590904
- Nlrp5 (NLR family, pyrin domain containing 5): (TS28, RNA in situ) PMID:15590904
- Nlrp9b (NLR family, pyrin domain containing 9B): (TS28, immunohistochemistry) PMID:32399794
- Npm1 (nucleophosmin 1): (TS28, RNA in situ) PMID:12714744
- Npm2 (nucleophosmin/nucleoplasmin 2): (TS28, immunohistochemistry) PMID:12714744; (TS28, RNA in situ) PMID:12714744
- Npm3 (nucleoplasmin 3): (TS28, RNA in situ) PMID:12714744
- Nr6a1 (nuclear receptor subfamily 6, group A, member 1): (TS28, immunohistochemistry) PMID:12493724
- Prdx2 (peroxiredoxin 2): (TS28, immunohistochemistry) PMID:19899112
- Rab23 (RAB23, member RAS oncogene family): (TS28, RNA in situ) PMID:19539053
- Ralgds (ral guanine nucleotide dissociation stimulator): (TS28, immunohistochemistry) PMID:16580637
- Ric8a (RIC8 guanine nucleotide exchange factor A): (TS28, immunohistochemistry) PMID:26062014
- Rnf24 (ring finger protein 24): (TS28, RNA in situ) PMID:19539053
- Rpusd4 (RNA pseudouridylate synthase domain containing 4): (TS28, RNA in situ)
- Sebox (SEBOX homeobox): (TS28, RNA in situ) PMID:10922053
- Slc39a10 (solute carrier family 39 (zinc transporter), member 10): (TS28, RNA in situ) PMID:19539053
- Smchd1 (SMC hinge domain containing 1): (TS28, immunohistochemistry) PMID:33186096
- Stat3 (signal transducer and activator of transcription 3): (TS28, immunohistochemistry) PMID:15749075
- Stc1 (stanniocalcin 1): (TS28, immunohistochemistry) PMID:9794484
- Sycp2l (synaptonemal complex protein 2-like): (TS28, immunohistochemistry) PMID:26362258
- Tbpl2 (TATA box binding protein like 2): (TS28, immunohistochemistry) PMID:17641088
- Tbx4 (T-box 4): (TS28, RNA in situ) PMID:22223620
- Tgfbr3 (transforming growth factor, beta receptor III): (TS28, RNA in situ) PMID:19539053; (TS28, immunohistochemistry) PMID:18236212
- Tnc (tenascin C): (TS28, RNA in situ)
- Usp16 (ubiquitin specific peptidase 16): (TS28, immunohistochemistry) PMID:35640597
- Usp9x (ubiquitin specific peptidase 9, X chromosome): (TS28, immunohistochemistry) PMID:14516667
- Yap1 (yes-associated protein 1): (TS28, immunohistochemistry) PMID:26985001
- Zfp69 (zinc finger protein 69): (TS28, RNA in situ) PMID:19539053

Further genes annotated to more specific terms (6):
- Kpna6 (karyopherin subunit alpha 6)
- Kpna2 (karyopherin subunit alpha 2)
- Gdf9 (growth differentiation factor 9)
- Foxg1 (forkhead box G1)
- Kpna1 (karyopherin subunit alpha 1)
- Spag1 (sperm associated antigen 1)

Structure: oocyte of secondary follicle
Identifier: EMAPA:29864
Parent terms: is a oocyte; part of ovary secondary follicle
Child terms with annotated genes: oocyte of preantral follicle (7)
